Factor: TCF7L2 (transcription factor 7 like 2)
Organism: Homo sapiens
Source: ChIP-Atlas target genes
Method: ChIP-seq peaks within 1 kb of the transcription start site, averaged over public experiments; at most 1,000 genes are listed

Genes ranked by mean peak score (1000):
RPS27 SLC25A28 TACC1 HINT3 ZNF703 AP3M1 ADK PHOSPHO1 SP5 ARPP19 AXIN2 MED1 SLC4A2 CDK5 SSR2 ZNF775 PAAF1 COA4 RESF1 PSMA6 MC1R MIA3 CTIF NELFCD ZNF823
HNRNPUL1 VPS13C SNX17 EIF2B4 YAF2 CUEDC2 PCNP ZNRF3 CYB5R4 PPID SMPD3 NRBP1 MTRNR2L8 CDK6 SMIM29 IER5L TMEM51 PSD3 MTRNR2L2 TCF7 ZSCAN9 AKT2 MAGED2 SLC25A36 PFDN4
SRSF1 MLLT6 TIGD5 EEF1D AMOTL2 MYO9B HAUS8 FUNDC2 ZNF441 IST1 APTX CSNK1A1 DIAPH2 NR4A1 ZMIZ1 CEP63 ANAPC13 ZNF503 PDIA4 PUM2 THAP1 RTCB YAP1 PIK3C2B ANKRD46
SNRPC RBM6 TMX4 PLGRKT ZBTB38 DKK1 MINDY2 ZNF799 MAML1 RFFL SRD5A3 CCDC38 AMDHD1 DHRS4 SMIM13 ARHGAP31 NKD1 NARF SKA2 PRR11 ARNT GGH GUK1 TUBGCP5 ZNF451
CDK5R1 MBD6 UBL7 CDC14B SHC1 CKS1B NEBL MTF2 FAM76B CEP57 OGDH ZNF567 PPP1R12B HSPA4 SH3BGRL2 ACVR1C SGPP1 ZNF827 CCDC88A HNRNPLL RBM48 PEX1 TMEM177 CGB1 AOPEP
ZKSCAN5 ATR FDXACB1 CFAP68 ZNF443 ZNF292 KIF2A ETV4 ZNF142 BCS1L ZWINT TGIF1 MAP3K7 SP8 SLC25A10 NUP155 GOLGA6A TMEM123 COLEC12 TCF7L2 GOLGA6B PRPF8 PUS7L IRAK4 GRHL3
C10orf88 FAM222A IDI1 RNF5 AGPAT1 AGFG2 MAD2L1BP SMAD7 FAM156A SMAD3 SOCS2 PSMD8 SEPTIN9 RGPD2 RGPD1 IKBKE INCENP FGF18 NUP160 ALG9 CENPA FAM156B SLC3A2 CDK12 CALCOCO2
GOLGA6C NR1D1 MT1X JPT2 PDLIM5 TTC38 ARLN HRH1 SORBS1 TAF8 PCBP1 PYGO1 SAMHD1 LGR5 TMEM161A ZFHX3 IRAK1BP1 SEC24C ANO6 NUDT15 SH3D19 PALD1 TLE3 FBXO8 CEP44
SRP54 GOLGA6D NATD1 SP9 CHST15 RAB12 TMEM192 SLC35E2B MAGOH ATOH8 ARHGAP45 HNRNPA3 MYO1B METTL16 RABEP2 SLC35E2A FZD9 GOSR2 TES BAZ2B RCOR3 MRTFA NEK2 PCBP2 BMS1
FNIP1 KDM1A DCLRE1B AP4B1 REPIN1 TMEM33 ZNF219 PUM3 ACP6 POLG ATG2A CLASP2 SLC45A4 LMLN DRC9 HSD17B12 SUFU ACTR1A MTR CLPX TMEM60 PHTF2 TFAM CDIPT ATF1
DGKD CXXC5 ZCCHC12 ATF2 KRTAP3-1 CPPED1 SLC30A1 UPF3A ARID3B RAP1GDS1 RRP1B HSF2BP SEC22C NKTR PTP4A1 BBS9 SPC24 CCND1 JRKL CCDC82 LAMP3 GPAT4 PPIH PROSER3 GABRB2
MDM4 SPATA9 RHOBTB3 TOM1L1 PGM2L1 CLK1 HEXB PTGFRN MAOB ZNF675 LRRC58 UBALD2 CDC5L HDAC8 SPATA12 NFE2L2 LMO7 DUSP4 SCARB1 ABHD2 TBC1D22A SDCBP CEP128 NODAL INKA2
DDX20 RNASEH1 TRIM52 CPOX STYXL1 MRPL16 ZNF563 DCP1B ZNF570 OS9 TMEM68 TGS1 DCXR NDNF NFYC DENR HPS3 RBM10 NDUFB11 NOS1AP RPL37 SNRPD2 QPCTL SERPINB1 OPA3
COL18A1 TMEM65 CD55 ADAT1 DISP3 PSMB7 STXBP4 COX11 ZNF829 ZNF568 PRC1 PAIP2B CCT2 ITGB1 DAP PIM1 ZNF615 TINF2 ZNF669 XPO1 LRRC10B CXXC1 KMT2D ARHGAP24 SNAI2
MRPS18C HELQ RPS19 PANK1 EXOC5 AP5M1 SUZ12 NDRG2 SLC25A14 FAN1 RAVER1 CDK13 AHI1 TAGLN2 OAZ2 SHC2 LMAN1 MAST4 NOP14 GRK4 PRKCI SMG5 EHMT1 LIN54 SASS6
SWSAP1 TCF3 SMARCA4 RHEBL1 PAQR7 DYNC1I2 ARSB LRMDA ELK4 SCFD2 MESD PRKAR1A RBM25 N4BP2 MOB4 HSD17B11 SKA3 MTLN MRPL57 EFNA1 PEMT H4C16 HOXC5 PAICS AGAP11
ATP1B1 UCHL5 RO60 ITPK1 BUB3 USP54 NBPF1 MTRNR2L9 SLC7A6 ZNF44 HES1 TMOD1 THAP10 LRRC49 NUP50 CDKN2A CIAO2A ERCC6L2 DDRGK1 S100A10 ALDH3A1 CLDN2 TMBIM6 DHRS4L2 ERGIC2
PUF60 MACIR TCEAL1 TIAL1 RPS11 ZYG11A PPP1R7 PASK DUS3L NUF2 VPS37B ZNF106 RFESD ISM2 HEXIM2 MYADM MNX1 TBCD C2CD4A TKFC DDB1 MPRIP ZNF688 SCNM1 LYSMD1
TXNDC17 KIAA0753 TTC31 DPP9 WSB2 PSMD5 KRABD5 SLC38A2 MKRN3 MAPK14 YOD1 SERPINA1 FTSJ1 ZNF33A OGA CCNJ TMEM222 CSTF1 AURKA RAB5IF NEDD9 IFRD1 KRIT1 ANKIB1 ZNF780B
XK PIP5K1A GORAB NPAS4 FAM204A ANKRD13C ANKFY1 RPS7 HERC1 SIAH1 C15orf61 PEX26 TNFRSF19 SLC2A4 PPP2R5E PHF5A ACO2 BIRC6 NXF1 CLU AIFM1 RELL1 SURF4 AK3 SMARCC1
TLN1 CREB3 AQP11 TNFRSF21 NOXA1 DENND5B SLC16A3 MYO10 RRN3 NDUFA11 ZNF484 NUP214 TRUB2 COQ4 RPL21 DUSP10 SNAPC3 NMT1 DCAKD C2CD2L RPL12 LRSAM1 PPP4R3B ZCCHC3 CTHRC1
PANX1 DISC1 GRB7 VMAC SCYL2 DEPDC4 BAIAP2 NOL11 ZNF787 PAXBP1 BACE1 NSA2 GFM2 SPAG16 EPS8 DKK4 MYCL FMNL2 YWHAQ LARGE2 ZNF589 TP53RK IREB2 ZNF747 BANP
RPS15 FBLN1 ZNF583 PRDX2 ZBTB10 FRMD5 ERAP2 RC3H2 TSPAN13 NOG RBBP6 COPS4 ARF3 GPR153 KDM7A NSMCE3 VGLL4 PIK3C2A SLC38A8 BTBD10 RBMS1 AP2B1 ZNF248 MAB21L4 KIF5B
APPBP2 TMEM18 POC1B-GALNT4 CYB5A LAMP1 PDE4D PEX3 ADAT2 HOXA3 PLEKHO2 TMEM128 DDX5 SUV39H2 INTS9 HMBOX1 N4BP1 ING1 SH3PXD2A DNMT1 TAS1R1 NOL9 HSD17B4 COQ7 MCTS1 SSBP1
LHX4 HTRA2 DAXX NDUFS7 CPVL NUDCD3 LIN9 OGG1 THBS4 MTX3 DCTN2 PHB1 DBNL GOLGA6L7 PGC SYBU EDN1 PARK7 RBBP9 SOX14 ZNF623 TOMM22 TGM6 TIMM50 QTRT2
CCDC191 SH3RF2 PRAC2 CNOT8 GALNT4 OXSM NGLY1 C9orf72 ITPRIP TOMM20 RBM41 SUPT5H PBLD HNRNPH3 ZZZ3 MSRB1 KNSTRN DHRS3 CCT8 CRABP2 ROCK2 TRADD FBXL8 GBA1 RUMY4
MPC2 DCAF6 CDK17 RTKN HROB TAF15 MATR3 SARS1 EPAS1 RUMY1 PWWP2A MZT2A GLT8D1 TMED8 SAMD15 RBL2 MAD1L1 EGR3 DNAJC27 USP49 SNX15 CRELD1 EXD2 HMCN1 SLC25A11
RNF167 PLAAT5 LUC7L2 MAP3K9 CBL HERC2 BCL2L15 ANKRD13A RNF43 PSMA1 KANSL1L ZNF428 PGAP2 RNF125 RFX1 MARCHF7 PHLDA1 LIMS1 NR4A2 QRICH1 UBE2R2 PER2 NCOA4 HEXIM1 KNL1
UBQLN4 LAMTOR2 ZFAND3 SCAPER RPL34 WWTR1 TLK2 HOXB4 ATP1B3 DACH1 SLC26A1 SLC33A2 TIPIN USF1 SRSF10 SMURF2 ZSCAN12 TRMT112 PRDX5 ATP5MC2 TXNRD2 NELFA ZNF84 ZBTB11 CENPN
GSN GOLGA6L4 EXOSC8 RRP7A ZBED5 KBTBD6 MCOLN1 KRT8 TMEM260 ZDHHC5 CFAP20 HIVEP2 NFKBIZ RAB8A CD320 FAM3C AKAP11 EEIG1 SAXO1 RRAGA CLCN3 RRP15 ZNF324 COL4A6 KAT5
ABCC4 PDHX APIP NANP UBR4 DENND4A ATP5MG IGDCC3 NDUFA6 RAB7A STRIP1 SMPD1 PDCL ESYT2 DAGLB PRKDC MCM4 PTPN4 TBL1X MEGF9 TBX3 OLFM1 GOLGA3 CLASP1 POGK
TNPO2 CSNK2A1 ABCA5 PPP1R11 RNF20 POLD3 NDUFS3 KBTBD4 GRID1 SRSF7 GOLGA6L10 CMSS1 RNF44 LRP6 EMSY ALG10B BRF2 ASXL1 TMEM106B TSKU HDLBP RABEPK GREB1 CSNK1G3 C10orf90
SARM1 CAMSAP2 SP7 ZNF350 COX14 NARS1 INVS ERP44 ASIC3 KIAA1586 WDR77 ATP5PB FUZ USP45 STX18 SLC61A1 MAPRE2 ZNF706 RPS28 NDUFA7 TRIP4 FAAP24 CEP89 SLC36A1 MGME1
CSNK1D PMVK IQCH AAGAB EIF1 SH2B1 RFC3 CNOT6 WDR87 SIPA1L3 PC SCD ZBTB4 BOD1 H4C8 PNN METTL23 JMJD6 GTF2F2 LAGE3 IQSEC3 ABCC2 NDUFAF5 ESF1 PRICKLE1
ZSWIM6 SRSF5 SAE1 PTPRG HNRNPA0 IFT46 SEMA3B TTC32 ZBED11 CNNM2 DPF3 MIOX CISD1 GPATCH3 LSM5 PPM1K IQANK1 SACK1H USP15 PUS10 PLOD2 GORASP2 FRAS1 RMND1 DCPH1
MAP2K2 SMAGP MTRFR MAPKAPK3 CISH EZH2 SPPL2A NDUFS8 GOLGA6L2 SH3TC2 PRCP NIBAN2 EED SYPL1 SRARP MGST2 AFF1 NDC80 METTL4 MED30 CCNL1 ASAH2B GPR108 TMEM168 DIPK2A
CDC50A ULK4 MRPS7 GGA3 OSGEP APEX1 POR SMDT1 PPP5C ITGB3BP EFCAB7 STIL TTC23 LRRC28 SH3BP5L TBX6 NREP RPL22 ATF7-NPFF ATF7 SNX5 TTC1 CKAP5 DDX46 SF3A3
TAOK1 ORC2 EIF4A3 CXCL8 PTGES PRDX1 RTL10 GNB1L SNAP29 PI4KA PDCD6 PKIB TARDBP TCF20 IFT38 RPL13A ZNF335 NT5C2 ZNF585A PANK2 ZNF614 ZNF286A AJUBA PDE4DIP TNRC18
SCG2 FAM227B DTWD1 TBC1D16 CCDC40 USPL1 NKIRAS1 HMGB1 PLD1 IGBP1 TMEM209 CCSER2 ING3 PDIA3 VMP1 PTRH2 TOMM7 TIMM10 KLF13 ASH2L MAPRE1 PLA2G2C PDHB OTUD1 RHBDD1
FBXO31 NOTUM DUT ZNF391 RPL27 LRP1 CHMP4C ZNF302 CDC25C FGFBP3 CHEK1 ASF1A GOLGA6L3P RNPS1 GFM1 RNF227 CEP350 NRP2 LSM14A TNFAIP8 NAA50 LRRIQ3 FPGT-TNNI3K FPGT ACP3
